adult labellum sensillum
Drosophila melanogaster, Alliance of Genome Resources curated wild-type expression

Any sensillum (FBbt:00007152) that is part of some labellum (FBbt:00004531).

Identifier: FBbt:00004161
Synonyms: adult labellar taste sensillum
Parent terms: is a labial sensillum; is a adult head sensillum; part of labellum
Child terms with annotated genes: labellar taste bristle (66); labellar taste peg (11)

Genes expressed here (38):
- anox (anorexia): (adult stage, in situ reporter) PMID:21917925
- ChAT (Choline acetyltransferase): (adult stage, in situ reporter) PMID:8586966
- Gr22b (Gustatory receptor 22b): (adult stage, in situ reporter) PMID:21262465
- Gr22d (Gustatory receptor 22d): (adult stage, in situ reporter) PMID:21262465
- Gr22e (Gustatory receptor 22e): (adult stage, in situ reporter) PMID:21262465
- Gr22f (Gustatory receptor 22f): (adult stage, in situ reporter) PMID:21262465
- Gr28a (Gustatory receptor 28a): (adult stage, in situ reporter) PMID:21262465
- Gr28b (Gustatory receptor 28b): (adult stage, in situ reporter) PMID:21262465
- Gr32a (Gustatory receptor 32a): (adult stage, in situ reporter) PMID:21262465
- Gr33a (Gustatory receptor 33a): (adult stage, in situ reporter) PMID:21262465
- Gr36a (Gustatory receptor 36a): (adult stage, in situ reporter) PMID:21262465
- Gr36b (Gustatory receptor 36b): (adult stage, in situ reporter) PMID:21262465
- Gr36c (Gustatory receptor 36c): (adult stage, in situ reporter) PMID:21262465
- Gr39a (Gustatory receptor 39a): (adult stage, in situ reporter) PMID:21262465
- Gr39b (Gustatory receptor 39b): (adult stage, in situ reporter) PMID:21262465
- Gr47a (Gustatory receptor 47a): (adult stage, in situ reporter) PMID:21262465
- Gr57a (Gustatory receptor 57a): (adult stage, in situ reporter) PMID:21262465
- Gr58b (Gustatory receptor 58b): (adult stage, in situ reporter) PMID:21262465
- Gr59a (Gustatory receptor 59a): (adult stage, in situ reporter) PMID:21262465
- Gr59b (Gustatory receptor 59b): (adult stage, in situ reporter) PMID:21262465
- Gr59c (Gustatory receptor 59c): (adult stage, in situ reporter) PMID:21262465
- Gr59d (Gustatory receptor 59d): (adult stage, in situ reporter) PMID:21262465
- Gr5a (Gustatory receptor 5a): (adult stage, in situ reporter) PMID:21262465
- Gr61a (Gustatory receptor 61a): (adult stage, in situ reporter) PMID:21262465
- Gr64c (Gustatory receptor 64c): (adult stage, in situ reporter) PMID:21262465
- Gr64e (Gustatory receptor 64e): (adult stage, in situ reporter) PMID:21262465
- Gr64f (Gustatory receptor 64f): (adult stage, in situ reporter) PMID:21262465
- Gr66a (Gustatory receptor 66a): (adult stage, in situ reporter) PMID:26568264; (adult stage, in situ reporter) PMID:21262465
- Gr89a (Gustatory receptor 89a): (adult stage, in situ reporter) PMID:21262465
- Gr8a (Gustatory receptor 8a): (adult stage, in situ reporter) PMID:21262465; (adult stage, in situ reporter) PMID:26568264
- Gr92a (Gustatory receptor 92a): (adult stage, in situ reporter) PMID:21262465
- Gr93a (Gustatory receptor 93a): (adult stage, in situ reporter) PMID:21262465
- Gr93b (Gustatory receptor 93b): (adult stage, in situ reporter) PMID:21262465
- Gr98b (Gustatory receptor 98b): (adult stage, in situ reporter) PMID:21262465; (adult stage, in situ reporter) PMID:26568264
- Gr98c (Gustatory receptor 98c): (adult stage, in situ reporter) PMID:21262465
- Gr98d (Gustatory receptor 98d): (adult stage, in situ reporter) PMID:21262465
- Lk (Leucokinin): (adult stage, immunohistochemistry) PMID:19941006; (adult stage, in situ reporter) PMID:19941006
- ppk29 (pickpocket 29): (adult stage, in situ reporter) PMID:22915128

Further genes annotated to more specific terms (33):
- Desi (Desiccate)
- dpr1 (defective proboscis extension response 1)
- fuss (fussel)
- Galphas (G protein alpha subunit s)
- Gr22c (Gustatory receptor 22c)
- Gr2a (Gustatory receptor 2a)
- Gr64b (Gustatory receptor 64b)
- Ir11a (Ionotropic receptor 11a)
- Ir25a (Ionotropic receptor 25a)
- Ir47a (Ionotropic receptor 47a)
- Ir56a (Ionotropic receptor 56a)
- Ir56b (Ionotropic receptor 56b)
- Ir56d (Ionotropic receptor 56d)
- Ir60c (Ionotropic receptor 60c)
- Ir60d (Ionotropic receptor 60d)
- Ir76b (Ionotropic receptor 76b)
- Ir7a (Ionotropic receptor 7a)
- Ir7c (Ionotropic receptor 7c)
- Ir94b (Ionotropic receptor 94b)
- Ir94e (Ionotropic receptor 94e)
- Mvl (Malvolio)
- nompC (no mechanoreceptor potential C)
- Obp19d (Odorant-binding protein 19d)
- Obp49a (Odorant-binding protein 49a)
- Obp56e (Odorant-binding protein 56e)
- Obp56g (Odorant-binding protein 56g)
- Obp57c (Odorant-binding protein 57c)
- Obp83cd (Odorant-binding protein 83cd)
- ppk11 (pickpocket 11)
- ppk28 (pickpocket 28)
- pros (prospero)
- TrpA1 (Transient receptor potential cation channel A1)
- trpl (transient receptor potential-like)
